Organism: Homo sapiens
Source: miEAA, NPInter mature

microRNAs (13):
hsa-miR-192-3p, hsa-miR-378c, hsa-miR-4735-5p, hsa-miR-378i, hsa-miR-652-3p, hsa-miR-378b, hsa-miR-488-3p, hsa-miR-379-3p, hsa-miR-18a-3p, hsa-miR-1224-3p, hsa-miR-18b-5p, hsa-miR-433-3p, hsa-miR-215-5p

microRNA set: NONHSAG053893
